Disease: Ureaplasma Infections
Species: Homo sapiens
Database: DisGeNET, all sources
UMLS: C0085395
Class: Disease or Syndrome

Score below 0.1, mostly text-mined (12):
- CDKN2C (cyclin dependent kinase inhibitor 2C)
- CFL1 (cofilin 1)
- MMP9 (matrix metallopeptidase 9)
- UBE2I (ubiquitin conjugating enzyme E2 I)
- MAFK (MAF bZIP transcription factor K)
- EEF1E1 (eukaryotic translation elongation factor 1 epsilon 1)
- ZNF197 (zinc finger protein 197)
- ATRAID (all-trans retinoic acid induced differentiation factor)
- LAMTOR1 (late endosomal/lysosomal adaptor, MAPK and MTOR activator 1)
- TPPP2 (tubulin polymerization promoting protein family member 2)
- PGP (phosphoglycolate phosphatase)
- H3P12 (H3 histone pseudogene 12)
